# sult1b1

Organism: Homo sapiens
Source: Harmonizome dataset GeneRIF Biological Term Annotations
Set type: biological term
Association: gene-biological term associations from literature-supported statements describing functions of genes
Measurement: association by literature curation

sulfotransferase family, cytosolic, 1B, member 1. Sulfotransferase enzymes catalyze the sulfate conjugation of many hormones, neurotransmitters, drugs, and xenobiotic compounds. These cytosolic enzymes are different in their tissue distributions and substrate specificities. The gene structure (number and length of exons) is similar among family members. However, the total genomic length of this gene is greater than that of other SULT1 genes. [provided by RefSeq, Jul 2008] (NCBI Entrez Gene Database, 27284)

Genes (3):
- SULT1C2 (sulfotransferase family 1C member 2)
- SULT1B1 (sulfotransferase family 1B member 1)
- SULT1E1 (sulfotransferase family 1E member 1)
